Organism: Drosophila melanogaster
Source: Alliance of Genome Resources disease annotations
Evidence codes: IEA electronic annotation

Associated genes (4):
- CG5004 (uncharacterized protein): implicated via orthology, IEA based on PHLDB1 (Hsa)
- tok (tolkin): implicated via orthology, IEA based on bmp1a (Dre)
- tld (tolloid): implicated via orthology, IEA based on bmp1a (Dre)
- Med (Medea): implicated via orthology, IEA based on Smad4 (Mmu)

Further genes annotated to more specific terms (21):
- CrebA (Cyclic-AMP response element binding protein A)
- CG43366 (uncharacterized protein)
- arr (arrow)
- Sec24CD (Secretory 24CD)
- Spn77Bb (Serpin 77Bb)
- Spn77Bc (Serpin 77Bc)
- Plod (procollagen lysyl hydroxylase)
- Spn85F (Serpin 85F)
- CG2852 (uncharacterized protein)
- boca (boca)
- KdelR (KDEL receptor)
- wg (wingless)
- CG33061 (uncharacterized protein)
- CG46385 (uncharacterized protein)
- Pdi (Protein disulfide isomerase)
- CG4239 (uncharacterized protein)
- SPARC (Secreted protein, acidic, cysteine-rich)
- S2P (site-2 protease)
- Sp1 (Sp1)
- CG31678 (uncharacterized protein)
- CG6938 (uncharacterized protein)

Disease: osteogenesis imperfecta
An osteochondrodysplasia that has material basis in a deficiency in type-I collagen which results in brittle bones and defective connective tissue.
Identifier: DOID:12347
Synonyms: brittle bone disease; Fragilitas Ossium; Lobstein's Disease; Lobstein's syndrome; Lobstein Disease; Lobsteins Disease
Parent terms: is a osteochondrodysplasia; is a collagen disease
Child terms with annotated genes: Bruck syndrome (1); Cole-Carpenter syndrome (2); osteoporosis-pseudoglioma syndrome (1); osteogenesis imperfecta type 17 (1); osteogenesis imperfecta type 13 (2); osteogenesis imperfecta type 14 (2); osteogenesis imperfecta type 5 (1); osteogenesis imperfecta type 16 (1); osteogenesis imperfecta type 10 (2); osteogenesis imperfecta type 15 (1); osteogenesis imperfecta type 12 (1); osteogenesis imperfecta type 9 (1); osteogenesis imperfecta type 6 (2); gnathodiaphyseal dysplasia (1); osteogenesis imperfecta type 19 (1); osteogenesis imperfecta type 18 (1); osteogenesis imperfecta type 20 (1); osteogenesis imperfecta type 21 (1)
